Organism: Saccharomyces cerevisiae S288C
Source: Gene Ontology annotations
Aspect: biological process
Evidence codes: IBA biological aspect of ancestor; IDA direct assay; IEA electronic annotation

Genes annotated directly (5):
- AAC1 (ADP/ATP carrier protein AAC1): involved in, IEA; IBA
- ODC1 (mitochondrial 2-oxodicarboxylate carrier): involved in, IEA
- AAC3 (ADP/ATP carrier protein AAC3): involved in, IEA; IBA
- ODC2 (mitochondrial 2-oxodicarboxylate carrier): involved in, IEA
- PET9 (ADP/ATP carrier protein PET9): involved in, IDA PMID:17056710; IDA PMID:17566106; IDA PMID:17572439; IEA; 1 more

GO term: mitochondrial ATP transmembrane transport
The process in which ATP is transported across a mitochondrial membrane, into or out of the mitochondrion.
Identifier: GO:1990544
Parent terms: is a ATP transport; is a purine-containing compound transmembrane transport; is a nucleotide transmembrane transport
